# MP_ABNORMAL_CINGULATE_GYRUS_MORPHOLOGY

Organism: Mus musculus
Source: MSigDB 2026.2.Mm, Mammalian Phenotype Ontology

any structural anomaly of the ridge in the cerebral cortex located dorsal to the corpus callosum that controls autonomic functions regulating heart rate and blood pressure as well as cognitive and attentional processing

Members (14):
Chd7, Gclm, Grn, Magee2, Map1b, Mvp, Nfix, Npas3, Nr2f1, Pdzd8, Ppp4c, Tbx6, Tlcd3b, Wasf1

Exact source: MP:0004167
